brahma complex
Caenorhabditis elegans, Gene Ontology annotations

A SWI/SNF-type complex that contains 8 to 14 proteins, including both conserved (core) and nonconserved components; contains the ATPase product of the Drosophila brm (brahma) or mammalian SMARCA2/BAF190B/BRM gene, or an ortholog thereof.

Identifier: GO:0035060
Synonyms: BRM complex
Parent terms: is a SWI/SNF superfamily-type complex
Aspect: cellular component
Evidence codes: IBA biological aspect of ancestor; IEA electronic annotation

Genes annotated directly (3):
- let-526 (ARID domain-containing protein): part of, IEA
- snfc-5 (SWI/SNF Subunit INI1 DNA binding domain-containing protein): part of, IBA
- swsn-7 (ARID domain-containing protein;SWI/SNF chromatin remodeling complex subunit swsn-7): part of, IBA
